Organism: Homo sapiens
Source: GenCC gene-disease validity submissions

Genes (1):
- PKD1L1 (polycystin 1 like 1, transient receptor potential channel interacting): moderate (autosomal recessive, Ambry Genetics); definitive (autosomal recessive, Ambry Genetics); strong (autosomal recessive, Labcorp Genetics (formerly Invitae)) PMID:20080492 PMID:27272319; definitive (autosomal recessive, G2P) PMID:27616478 PMID:35691949; 1 more

Disease: heterotaxy, visceral, 8, autosomal
Identifier: MONDO:0014967
